# phosphatidic acid biosynthetic process

Organism: Schizosaccharomyces pombe
Source: Gene Ontology annotations
Aspect: biological process
Evidence codes: IBA biological aspect of ancestor; IC inferred by curator; IEA electronic annotation; IMP mutant phenotype; ISO sequence orthology; TAS traceable author statement

The chemical reactions and pathways resulting in the formation of phosphatidic acid, any derivative of glycerol phosphate in which both the remaining hydroxyl groups of the glycerol moiety are esterified with fatty acids.

Genes annotated directly (9):
- ept1 (CDP-alcohol phosphatidyltransferase class-I family protein): involved in, IMP PMID:36695178
- pld1 (phospholipase D Pld1): involved in, IEA
- vps66 (acyltransferase): involved in, IC
- ayr1 (1-acyldihydroxyacetone phosphate reductase): involved in, IBA
- cld1 (cardiolipin-specific phospholipase Cld1): involved in, IBA
- sct1 (glycerol-3-phosphate O-acyltransferase): involved in, TAS PMID:32930427
- ayr2 (dehydrogenase): involved in, ISO
- ptp4 (phosphatidate cytidylyltransferase Ptp4): involved in, IMP PMID:36695178; IBA
- slc1 (1-acylglycerol-3-phosphate O-acyltransferase Slc1): involved in, IBA

Identifier: GO:0006654
Synonyms: phosphatidate biosynthesis; phosphatidic acid anabolism; phosphatidic acid biosynthesis; phosphatidic acid formation; phosphatidic acid synthesis
Parent terms: is a phosphatidic acid metabolic process; is a glycerophospholipid biosynthetic process
